Gene set: purkinje layer
Species: Homo sapiens
Database: Harmonizome dataset TISSUES Text-mining Tissue Protein Expression Evidence Scores
Description: The cerebellar cortex is divided into three layers. At the bottom lies the thick granular layer. In the middle lies the Purkinje layer, a narrow zone that contains only the cell bodies of Purkinje cells. At the top lies the molecular layer. (BRENDA Tissue and Enzyme Source Ontology, BTO_0004909)
Set type: tissue
Association: protein-tissue associations from automated text-mining of biomedical literature
Measurement: association by text-mining

Genes (187):
CALB1, RLIM, KCNV1, WDR81, SLC1A6, SLC1A3, MPRIP, PAF1, FBXO25, CSAD, PLXDC2, FJX1, CACNA1A, SOX1, SSTR3, PEX13, TTBK2, SLC7A3, ADCYAP1, NCDN, GFAP, ATCAY, SYBU, SYP, LRRC4,
NCS1, CRH, ALG1, TECTA, PLEKHG4, CERS6, FGF9, ARPP19, PLXDC1, ADCYAP1R1, PITPNB, PURA, PITPNA, FGF14, NEU1, PLXNB2, GDF10, KIRREL3, PRNP, EDN2, SLC6A1, BCS1L, DLAT, EN2, UGT8,
FIG4, TNK2, CDH8, ZNF423, KIRREL2, PTPRZ1, CLIC4, RERE, MAP1A, KCNIP4, BEAN1, BMAL1, GRID2, PLCB4, EN1, CLN5, SOX9, CNP, CALCA, KCNA2, SGCE, WNT8B, ATP2B4, GABBR1, PLCD1,
NGFR, SLC30A4, ATXN2, STK26, ADH7, NES, ITPR1, SPTBN1, BLVRA, GAL3ST1, SIM2, MANF, NR2C2, RYR1, KCNA6, FNDC3A, CXCR5, GRIA4, NR1D1, SLC25A17, MAP3K12, SDC3, RBPJ, IPPK, NOTCH2NLA,
PTPRB, NOTCH2, GPR17, GAD2, SEMA3A, TH, HYOU1, SNAP25, GAS1, PDYN, PENK, GRIA1, SNRPN, ADRA2C, CHAT, SNED1, SST, GRIA3, DHH, MT3, TTPA, ERCC5, NOTCH1, VIM, STK4,
GFRA1, RICTOR, ADH4, PTN, DPYSL2, ANXA6, RELN, TNC, SSTR4, ACP2, PDE5A, GALR1, HSPE1, GABARAP, PPP2CB, CACNA1G, RYR3, GRM7, CXCL14, EFNA1, BTNL2, RAMP1, CRY2, SLC30A1, OPA1,
CA8, NPS, LYN, BMP3, JAG1, CALB2, PRIMA1, CUL1, GDNF, GRM1, GAL, FOS, CRHR1, SHH, PLAT, NGF, HGFAC, SLC32A1, ATOH1, KCNA4, PHYH, KCNJ1, HCN1, DLL1, PVALB,
EFNA5, FYN, PCNA, CA4, PTPN3, SKP1, APOD, CHGB, GPHN, DCX, DBH, PGF
